cardiolipin biosynthesis
Saccharomyces cerevisiae, YeastCyc, ConsensusPathDB

Genes (2):
PGS1 CRD1
